PMC3765067 F2
Homo sapiens, Enrichr library PFOCR Pathways 2023

Study: PMC3765067
Set type: genes read from a pathway figure of a published paper
Resource: https://pfocr.wikipathways.org/

Genes (9):
RAD51, BRCA1, TNFRSF1A, CARS1, MYC, PCNA, ATF2, GRB2, NGF
